arrested T cell differentiation
Mus musculus, Mouse Genome Informatics, Mammalian Phenotype annotations of single-gene genotypes

failure of T cell formation to proceed past a defined stage

Identifier: MP:0001825
Synonyms: arrested T cell development; arrested T-cell development
Parent terms: is a abnormal T cell differentiation

Genes whose perturbation gives this phenotype (32):
- Carm1 (coactivator-associated arginine methyltransferase 1): Carm1<tm2.1Mtb>/Carm1<tm2.1Mtb> PMID:19897492; Carm1<tm1Mtb>/Carm1<tm1Mtb> PMID:19897492
- Cbx2 (chromobox 2): Cbx2<tm1Cim>/Cbx2<tm1Cim> PMID:9043087
- Cd1d1 (CD1d1 antigen): Cd1d1<tm1Luc>/Cd1d1<tm1Luc> PMID:11550008
- Cd3d (CD3 antigen, delta polypeptide): Cd3d<tm1Kap>/Cd3d<tm1Kap> PMID:9135151
- Cd3e (CD3 antigen, epsilon polypeptide): Cd3e<tm1Mal>/Cd3e<tm1Mal> PMID:12065839; Cd3e<tm1Lov>/Cd3e<tm1Lov> PMID:9843989; Cd3e<tm1.1Lov>/Cd3e<tm1.1Lov> PMID:9843989; 2 more
- Cd83 (CD83 antigen): Cd83<tm1Tft>/Cd83<tm1Tft> PMID:11955430
- Dclre1c (DNA cross-link repair 1C): Dclre1c<tm1Fwa>/Dclre1c<tm1Fwa> PMID:12504013; Dclre1c<tm1.1Fwa>/Dclre1c<tm1.1Fwa> PMID:12504013; Dclre1c<tm2Mcow>/Dclre1c<tm2Mcow> PMID:15699179; 2 more
- Gfi1 (growth factor independent 1 transcription repressor): Gfi1<tm1.1Wep>/Gfi1<tm1.1Wep> PMID:17116877
- Grap2 (GRB2-related adaptor protein 2): Grap2<tm1Amch>/Grap2<tm1Amch> PMID:11239162
- Gt(ROSA)26Sor (gene trap ROSA 26, Philippe Soriano): Gt(ROSA)26Sor<tm2.1(Mirn150)Rsky>/Gt(ROSA)26Sor<tm2.1(Mirn150)Rsky> PMID:17923094
- Ikzf1 (IKAROS family zinc finger 1): Ikzf1<tm1Kge>/Ikzf1<tm1Kge> PMID:7923373
- Il7r (interleukin 7 receptor): Il7r<tm1Imx>/Il7r<tm1Imx> PMID:7964471
- Itpkb (inositol 1,4,5-trisphosphate 3-kinase B): Itpkb<tm1Ssch>/Itpkb<tm1Ssch> PMID:14517551; Itpkb<T-less>/Itpkb<T-less> PMID:15064401
- Lat (linker for activation of T cells): Lat<tm1Les>/Lat<tm1Les> PMID:10204488; Lat<tm2.1Mal>/Lat<tm2.1Mal> PMID:12970761; Lat<tm1Bpay>/Lat<tm1Bpay> PMID:12871507; 5 more
- Lcp2 (lymphocyte cytosolic protein 2): Lcp2<twm>/Lcp2<twm>; Lcp2<tm5(Lat/Lcp2)Gak>/Lcp2<tm5(Lat/Lcp2)Gak> PMID:19380761
- Lig4 (ligase IV, DNA, ATP-dependent): Lig4<tm1Fwa>/Lig4<tm1Fwa> PMID:9823897
- Myb (Myb proto-oncogene, transcription factor): Myb<M303V>/Myb<M303V> PMID:15691758
- Ncor1 (nuclear receptor co-repressor 1): Ncor1<tm1Rsd>/Ncor1<tm1Rsd> PMID:11030619
- Prkdc (protein kinase, DNA activated, catalytic polypeptide): Prkdc<tm1Fwa>/Prkdc<tm1Fwa> PMID:9768756; Prkdc<tm1Get>/Prkdc<tm1Get> PMID:9768755
- Ptcra (pre T cell antigen receptor alpha): Ptcra<tm1Vbo>/Ptcra<tm1Vbo> PMID:15197172
- Ptprc (protein tyrosine phosphatase receptor type C): Ptprc<loc>/Ptprc<loc>; Ptprc<tm1Mak>/Ptprc<tm1Mak> PMID:20346773
- Rag1 (recombination activating 1): Rag1<tm1Jsek>/Rag1<tm1Jsek> PMID:19126872; Rag1<em3Mvw>/Rag1<em3Mvw> PMID:36037073; Rag1<em2Mvw>/Rag1<em2Mvw> PMID:36037073
- Rag2 (recombination activating gene 2): Rag2<tm1Fwa>/Rag2<tm1Fwa> PMID:1547487; Rag2<tm1.1Cgn>/Rag2<tm1.1Cgn> PMID:11602643; Rag2<tm1Fwa>/Rag2<tm1Fwa> PMID:15197172; 4 more
- Rhoh (ras homolog family member H): Rhoh<tm1Daw>/Rhoh<tm1Daw> PMID:17028588
- Rpl22 (ribosomal protein L22): Rpl22<Gt(GST000137)Lex>/Rpl22<Gt(GST000137)Lex> PMID:17555992
- Satb1 (special AT-rich sequence binding protein 1): Satb1<tm1Kos>/Satb1<tm1Kos> PMID:10716941
- Tcf12 (transcription factor 12): Tcf12<tm2Zhu>/Tcf12<tm2Zhu> PMID:10958665; Tcf12<tm1Zhu>/Tcf12<tm2Zhu> PMID:10958665; Tcf12<tm1Zhu>/Tcf12<tm1Zhu> PMID:10958665
- Tcra (T cell receptor alpha chain): Tcra<tm1Mom>/Tcra<tm1Mom> PMID:1359428; Tcra<tm1Mass>/Tcra<tm1Mass> PMID:23853545
- Tcrb (T cell receptor beta chain): Tcrb<tm2Slek>/Tcrb<tm2Slek> PMID:10850719; Tcrb<tm3Slek>/Tcrb<tm3Slek> PMID:10850719; Tcrb<tm1Mom>/Tcrb<tm1Mom> PMID:1359428
- Tnfsf11 (tumor necrosis factor (ligand) superfamily, member 11): Tnfsf11<tm1Pngr>/Tnfsf11<tm1Pngr> PMID:9950424
- Xrcc5 (X-ray repair complementing 5): Xrcc5<tm1Dbr>/Xrcc5<tm1Dbr> PMID:8756720
- Zap70 (zeta-chain (TCR) associated protein kinase): Zap70<st>/Zap70<st> PMID:9208839; Zap70<st>/Zap70<tm1Dlo> PMID:9208839; Zap70<mrtle>/Zap70<mrtle>; 1 more
